Organism: Caenorhabditis elegans
Source: WormEnrichr library GO Biological Process AutoRIF
Set type: genes linked to the term through PubMed papers that mention both

Genes (58):
unc-6, mec-7, mig-10, gpr-2, ced-1, gpa-16, epn-1, spd-5, unc-33, unc-40, cebp-1, wdr-46, unc-84, unc-73, tac-1, nsy-1, cls-2, unc-5, zyg-9, spd-2, ptrn-1, B0280.11, tpxl-1, fan-1, dlk-1,
zyg-12, gpr-1, zyg-8, klp-7, mig-2, air-1, mlc-4, pmk-3, ced-6, atn-1, hip-1, tbb-2, mec-12, tir-1, plk-1, che-12, ger-1, alfa-1, sun-1, aip-1, unc-78, dyn-1, rad-51, unc-87, dbn-1,
chc-1, goa-1, mkk-4, ced-10, ehbp-1, cls-3, unc-60, unc-43

Set: microtubule polymerization or depolymerization (GO:0031109)
